Disease: Turnpenny-Fry syndrome
Species: Homo sapiens
Database: Orphanet rare diseases and associated genes
Identifier: ORPHA:688642
Parent terms: is a Rare syndrome with cardiac malformations; is a Other syndrome with a central nervous system malformation as a major feature; is a Multiple congenital anomalies/dysmorphic syndrome-intellectual disability; is a Rare syndromic genetic deafness; is a Genetic multiple congenital anomalies/dysmorphic syndrome-intellectual disability

Associated genes (1):
- PCGF2 (polycomb group ring finger 2): disease-causing germline mutation(s), PMID:30343942
